Gene list: A172 (part 1 of 2)
Species: Homo sapiens
Database: Harmonizome dataset BioGPS Cell Line Gene Expression Profiles
Description: A immortal human brain-derived cell line cell that has the characteristics: Human cell line derived from glioblastoma. TKG0183(Deposited from Tohoku Univ.). (Cell Line Ontology, CLO_0050637)
Set type: cell line
Association: gene-cell line associations by differential expression of gene across cell lines
Measurement: gene expression by microarray

High expression (1084):
SLC36A1, DENND2B, SMPD1, PBLD, LRRC17, C2orf42, HSD17B6, HKDC1, EPS15L1, TPSB2, JAKMIP2, TNXB, SNTA1, RSL1D1, RGS16, HTR2C, TSPAN32, PDGFRB, NTSR2, PTGDS, ZNF211, UAP1L1, MAFG, STRN, RNASEL,
TDO2, CLCN4, MCPH1, CDK18, ACTR8, YY2, DNASE2, SIRT3, IQCE, MTSS2, SYBU, CCSER2, NR3C2, GOLGA1, HLCS, RRAGB, CDKL3, F8, MAGI2, ZNF446, TAFAZZIN, ANO3, STX17, CADM4, STAT2,
GPM6A, PCDHA3, SUPT7L, EDF1, DCAF17, PODXL, MBTPS2, CLIP2, PHLDA3, KLF11, RAD50, KRTAP5-9, OR10C1, AVL9, MAN1B1, CHP2, HEMK2, KIAA0753, NCOA1, PMS2P5, RNF187, STAM, CCPG1, ARMC8, ZNF134,
C11orf58, ATP13A2, CSTB, SUPV3L1, SLC8A1, SHOX, PEX19, LAMTOR2, NFE2L1, POLR3C, ADGRG3, LPIN1, RUFY1, SLC35G2, UBAP1, GOLGA7, SLF2, WDR41, PFN2, FBXO38, CD81, FBXW4, ANKRD10, GLRX2, ANK2,
BACH1, PSAT1, DGKQ, CNBP, OR12D3, WFS1, NAGLU, GTF2IRD1, GNPDA1, NEFL, ACVRL1, KIFAP3, RIT1, ZNF8, TXNDC9, PPM1B, MTMR9, DCTN4, POGLUT1, TBC1D9B, SDS, GTF2H1, IFT22, GRID2, TCEA2,
ITIH1, IFT38, NXPE3, VPS35L, CYB5R1, FBXL2, AP3D1, PEA15, GGPS1, NPDC1, RNF14, TTC1, SQSTM1, ZNF507, MYBPH, MMADHC, SRR, ZNF271P, AGRP, STEAP3, CUL2, CLIC3, TFE3, SCNM1, MBD4,
VPS26C, MORC3, PNMA1, OSBPL11, EVI2A, NHERF1, SCRN3, SH3BP5, BBS10, SOD1, CTF1, IFT70A, GADD45G, BEAN1, CDK20, PALM, ADGRA2, ZNF365, JMJD4, FHIT, HSPBAP1, CYRIA, IDUA, ZNF614, SARDH,
MYOM2, CLSTN2, FAM131B, TBX19, OSGIN1, ZNF500, PTPRR, SYT11, C11orf21, HTR1A, PCDHB11, TIMM22, MAPKBP1, MLYCD, OR2S2, FOXN2, TRIM23, ARFRP1, BMP1, CTLA4, LIFR, ITIH3, ANXA7, RAB11FIP2, TK2,
ORAI3, PSMA1, H2AC11, SLC38A7, MOSPD2, DOLK, STAB1, TCTA, GARS1, ZNF148, VPS41, GBA1LP, CCT6B, CRNKL1, ZBTB32, TXNL4B, ZNF322P1, TLE5, LDLR, SPAST, AKAP10, MBNL2, SPTLC1, SMARCAL1, AP3M2,
ZNF133, COL3A1, ARMC9, TMEFF1, G6PC3, HIVEP1, GPT, AXIN1, CARF, ARMH3, RRN3, LONP1, TNFRSF10B, PAIP1, AKIP1, BHLHE40, KCNK13, CAMSAP2, CERS2, PCYT2, ZFAND5, LAPTM4A, STX6, PKN1, NEK7,
ZFR, TOR3A, ANGEL2, CANX, VPS26A, CRAT, PLEKHM1, GTPBP2, PIP4K2A, LTC4S, GLB1, SCD, DLGAP4, PFKFB2, HS3ST3A1, C19orf73, RAD51D, PI4K2A, STX4, GPNMB, GPATCH2, PGPEP1, TPSAB1, TRIM52, H4C8,
MME, R3HCC1L, STAG3L4, MMP11, TTTY15, ABCA2, TNFSF4, CLCN6, S100A3, MYBPC2, GASK1B, LYRM9, NKX2-5, ICOSLG, DYSF, CNIH3, BET1L, SEZ6L2, PIAS4, ZNF112, TRAPPC13, CYBRD1, ACOT9, SETD4, SYT2,
PLXND1, PPP3CC, KLHL2, LINC01587, ATF5, IDS, ADAT1, RNF103, CST5, ZNF473, HSPA9, HTR1D, ZBTB6, PSPH, GCGR, CETN2, KCNH4, LAMP1, LBH, DTX2P1-UPK3BP1-PMS2P11, HSPA5, CD40LG, QSER1, NEUROD4, TLE4,
PROZ, DDHD2, ARHGAP1, STIM1, OPTN, RNMT, CNTNAP1, LIG4, PCF11, SPTA1, NCSTN, SHOC2, IDH1, PCGF1, PF4, CPEB1, SMAD5, RHOT1, FAM50A, TLR8, ADSS2, NUPR1, SENP6, EIF2S3, PDXK,
TP53, GRIN2D, IKBKG, DPYSL3, SAP30L, PTX3, SH3GLB2, ARSB, PIGR, IFIT5, CHAD, PRPF3, KRCC1, CDKN1C, BLVRB, LYRM1, AP5Z1, MCOLN1, COL5A2, CTSD, BLTP2, ARL8B, H2BC21, SIK1, OR7E47P,
TMEM127, SARS1, PRKCE, RNF6, CUEDC2, CALM2, RETN, CYP4A11, SAP18, HTR1F, H2BC17, GABRA4, GJA9, ARR3, TIPRL, CLDN17, VAMP7, NUDT18, TUFT1, RHOBTB1, CHST4, RTN1, ENTPD1, TCN2, SNPH,
ARHGEF17, DIRAS3, SSTR2, FABP3, PID1, AGT, PDE1C, PRPH, NLGN4Y, ADAM17, CHAT, NFE2L2, PRKAG2, CSGALNACT2, NEU2, MAML1, CYP2A7, MIA3, PFDN2, MFSD6, CDC42BPA, DRP2, ARHGEF2, DYNC1LI1, TBXA2R,
NIT2, PRR7, TTC13, RPL3L, TCIRG1, S100A4, TP53BP2, SIL1, ATP6AP1, ORC4, UBN1, DRC3, TRIM46, MBOAT7, ASB1, VWF, HAX1, RPS6KC1, H1-3, CLN8, METTL13, APOBEC1, GADD45A, PLEKHO2, ATF6,
MYOC, ZIC1, YPEL5, TRPC1, RAB32, MAPRE3, TFPI, CBLB, ARHGDIG, PTTG1IP, CTSW, SGTA, BCKDHA, COLGALT1, PPP1R37, TMEM268, H2AC18, NRBP1, AP1AR, AHNAK2, PHYHIP, BCL2L14, CSF1R, TMEM231, KCNMB3,
GABARAPL2, AGGF1, SRCAP, TOR4A, GFPT1, TMCC1, RCBTB1, TBC1D9, NT5C2, PDPK1, SCRN1, UBXN4, CD63, SNRNP27, PLA2G2D, TLN2, SYNDIG1, LARP6, NT5M, DEDD, RFXAP, CASP8, KRT3, SUPT6H, TUBG2,
COL9A1, TIMM10B, PSEN2, PDCL, WDR33, YWHAH-AS1, PMS2P2, KATNBL1, RGS5, SEC61A2, RGS7, PSG7, PSG4, MXRA5, LRRN2, IL21R, CTNS, AMDHD2, MYL5, MCOLN3, OLIG2, CRMP1, ZFY, ZNF329, RAB15,
PTP4A3, HAPLN1, SLC9A8, C11orf71, TNNC1, MAN1C1, LINC03124, TMEM242, TXNRD2, RBKS, GALNS, MTMR12, C17orf75, ZNF264, LY6G6C, UNC5C, ASIC2, SSNA1, VAMP5, ULK2, HOXB2, IFRD1, GULP1, FBXO28, SLC30A1,
RFNG, GGNBP2, TGIF1, APOBR, PALB2, ZNF10, HESX1, NPHS2, PCDHB6, ATAD2B, GPR15, VAT1, ARL2BP, KLHL11, IKBKB, HSD17B3, GPR12, BRF2, CD99, NAGPA, GOLGA2, FBXO3, CHST5, BAIAP2, FAM124B,
RCOR3, EIF4EBP1, KLHL12, DNAJB2, CUL3, TPSG1, NMT2, GAA, L1CAM, GYPB, RNF146, CLC, METTL18, P2RY4, CBFA2T2, TLK1, SMAD5-AS1, SLC7A2, TNKS, UBXN7, ALDOA, THBS2, GPR32, SURF1, TAS2R1,
ADNP, APPBP2, MAP1LC3B, NSMAF, SRP9, TSSC4, ANXA4, CRHR1, MRM1, SYNGR3, IRAK1, ECM1, SLC20A1, RANBP10, CARS1, PMS2P1, MFAP3, OPA1, CLN3, ATF1, ATP6V1G2, CHST3, CDH2, TCEA1, PHF14,
BMI1, LOC644450, SUMO1, FGF2, BMP15, INHBC, ADAM30, GHITM, ERBIN, MLLT11, TFCP2L1, LOC100287387, TBC1D17, ENG, GJB4, RAB29, STARD3, TSPAN4, CTSO, SPEG, NPC1, CHST1, PIERCE1, SLC4A3, RASGRP3,
PCDHGA3, OLFML3, KAZALD1, HSD17B14, NACAD, CAVIN2, XIAP, ANXA9, OLFML2A, CORO2A, DIO3, HBB, MAP3K7CL, SLC6A9, FMNL1, ICA1, IRF5, TTR, NGF, KALRN, RABEP1, XPA, SERPINA6, KIF3C, ATP1A2,
GFRA3, GEMIN7, HSF2BP, AQP1, SLC16A1, NUAK1, PXDC1, ZFX, DNAJC13, OPN1SW, NUP58, SLC3A2, FHIP2B, PRY, RARRES2, SELENOP, DDX5, RETREG1, COLEC11, PEX12, FBLN1, AURKC, MKS1, SOCS7, CIDEC,
UPK1A, HIPK3, GAB2, ZNF274, SLC67A1, CLDN16, ATF2, GIN1, SNCB, TTC19, REN, MAS1, CTSB, TIMP2, MGAT4B, MFHAS1, PDE6G, EIF1AY, PHYH, TTC21B, SLC30A4, RAB5A, PBXIP1, DYRK1A, TASOR2,
ZBED8, RDH14, SPARC, ACAP2, CLIP3, DDIT3, FBN1, SOCS2, KLHL3, ADAM11, MYNN, USP27X, ZNF189, TUBB2A, STMN2, FFAR3, NEDD4, GATA4, LOC100131532, RRN3P1, MTERF4, DIP2C, HOMER3, LMTK2, WWC3,
PLAT, RCAN1, IP6K1, HIGD1B, DOCK9, NAA35, RHD, NPAP1, EDA2R, ZNF263, SREBF1, PSAP, TMBIM1, FADS2, ECEL1, PECR, CEBPG, HIVEP3, KLF7, MAT1A, RND3, ELK4, TRIM44, IFT88, MATN3,
RAB6A, GNRH2, RAC1, IQCB1, TMEM132A, PLXNB3, YAF2, TPTE, SLC38A3, GDPD3, DENND1A, CST7, PDGFD, SMARCD3, ACP5, TOX, TMEM59L, CHGB, PTK6, NPL, RARG, AVPR1B, KCNJ1, PRELID3A, NEK1,
GPR52, IGHG1, HSD17B12, CLXN, DDR2, SPHK2, S100A6, PMVK, THADA, HHIPL2, METTL4, CUZD1, MIOS, PHLPP2, MARCHF5, SCLY, TACO1, EEIG1, BCAP31, FLT3, RASL11B, CALCOCO2, ACP2, TMEM267, PRSS50,
ACKR5, RNH1, UBQLN2, CYB5B, CASR, LOC157562, MSRB2, GPC1, PCDHA6, EXOC1, MYH7, NSUN3, GABPB1-IT1, CNNM2, IGF2R, ZNF862, TBC1D2, CYP20A1, FOXI1, MINDY1, ABHD4, STIMATE, CAPG, RCVRN, PSMC1,
ERCC4, VPS72, PFN1, ABHD6, NR1I3, KEAP1, DDX3Y, RIOK3, HHLA1, PLA2G15, KLHL1, STAM2, BRAP, PI4KB, CCDC87, HBD, KIR2DL3, SIRT2, MOB4, ATP6V1B2, DUS4L, H2AC6, PSMB7, DYRK3, CHGA,
CEBPB, LILRA6, TGFB1, ASTE1, GNA11, GATD3, PPP1R14D, NUDCD3, KCMF1, HSPA1L, WASHC3, TNNT1, GOSR1, KIDINS220, LIPT1, CEP170, RETREG2, ATG13, POLR3F, HDAC4, TIMM44, TBC1D13, RHCE, XPOT, ZCCHC24,
FAM90A1, GRM2, HPSE2, RNF167, RFXANK, RNF40, PCDHB3, B3GAT1, PLXNA3, SYT1, GAGE3, CSDC2, NTF3, CLIC2, PAQR6, CHRM3, LHX6, DTNA, SLC15A3, NKX2-2, GLI1, MAP3K14, TMOD1, TM6SF1, ZNF557,
IL17RC, TRAF5, MYO9A, VN1R1, RUSC2, GLE1, FIG4, TSNAX, RASL10A, LRCH3, SLC66A1, MARCHF8, NTN1, NIBAN1, MIR22HG, YIF1B, DCTD, RETSAT, MAGEA10, SRPK2, DSCAM, MORF4L1, NCK1, H3C8, ENTREP3,
BBS9, NR1H4, LINC01565, RASSF1, OBP2A, PSG1, RUBCN, PCID2, RAB11FIP5, ZFAND3, ASIC3, DNAJA3, SCML1, HEXB, SIAH1, ZNF654, ANKRD11, GPR21, WNT3, COL1A2, GAPVD1, ZMYND11, ERAL1, KLHL24, MANBA,
NTSR1, ZNF408, BLVRA, CWC25, RTN4, DAP3, G6PC2, BAG3, SAA4, PRDM11, TLX3, TRIP6, TAAR5, SIRT1, BMAL1, PIKFYVE, BAZ2B, CXCL10, HSPA13, CELA3A, PSG3, MED7, FCRL2, IL10RB, ACTL7A,
ZNF79, ANXA6, UBE2I, BBIP1, WDR45, LIPA, DPF3, ARHGAP17, DRC4, MYO1C, PGRMC2, CAMK1D, NCOR1, ADGRL3, SRGAP3, EIF4G2, IFNA14, AIF1, SH2D3C, PARN, RRAGD, FADS1, METTL16, ANKRD6, ASNSD1,
SCPEP1, GRN, NFKBIE, EFNB3, CCR10, GZMK, APH1B, PLPPR1, USP9Y, ZNF304, ART1, MAP1LC3C, RNF170, VPS35, GAS8-AS1, UTP14C, FSHR, TMEM62, AMOT, GPR157, RABEP2, GRIP2, TADA2A, DBN1, CHRNB1,
ZNF142, UNC5B, KYAT1, LRRC15, P2RX7, DCHS1, NMNAT2, OLFM1, SOX11, AMPH, THBS3, INHBE, HOXD10, KLF15, TRDMT1, HMGXB3, TINAGL1, TRIM37, LINC00652, CD151, CCNJL, EPRS1, UBC, RRP15, GNAZ,
LYSET, ZNF580, TRIM38, SNX17, TMEM140, KRT83, SLC11A2, PSMD7, TP53BP1

Low expression (3560):
FUBP3, DAGLA, RAPGEF1, WDR11, GNMT, CCDC106, RELN, KLK5, RNF122, RPS29, SDF2L1, LAIR2, RPL5, CTNNA2, RND2, ARHGAP45, STARD5, GRWD1, AIPL1, GPR107, ESPN, POU5F1P4, GFRA4, SLC6A4, SRSF8,
FOXD3, RPL11, TBX5, C1QTNF3, ATP2B2, PTK2B, KHDC1L, RDH8, PAPOLB, SLC25A5, EFNB1, SLC19A3, ITIH4, KPTN, GH2, CHRD, HSPA8, STAMBP, ABL1, KIAA0319L, SH2D3A, GLA, CKMT2, CRYBB2, RANBP1,
UNC93A, ENTPD5, PIM2, HDAC1, C7, P2RX2, RPL36A, RBMY2FP, F10, KANK3, MED31, AOAH, DCAF13, STARD8, RBM12B-AS1, HNRNPR, B3GALT4, PI15, ZNF234, LCK, PTGDR2, GUCA1A, LY9, LY6G6D, DAPK2,
ADH1A, LGALS14, SZT2, CSTF2, RPL18, APOC3, NXF1, SLC8A2, C11orf16, GYPE, IGLL3P, ZNF335, EGR2, DGCR11, ALLC, TTLL5, NOC2L, TTN, NDST3, PAICS, MARCO, VSNL1, EEF1D, FRY, TSBP1,
MIR600HG, CSPP1, HTR1E, FLT3LG, AQP5, CCL8, RPS25, PABPC3, CYP2E1, WDTC1, BEGAIN, GNAT3, RAI1, RCC1, EYA3, STRN4, OLFML2B, DYNC1I1, METTL3, ESR2, HPGD, C8orf44, IL22RA1, SCN2A, ALPI,
SPATA6L, PLCE1, PAGE1, AMELY, FASLG, MYOT, COX7A2, PRRG2, IFNA4, KMO, LY6D, ZNF37BP, VNN3P, KCNJ15, DLX6, RAVER2, PDIA2, PPP6R2, ADCY8, ZNF141, SLC28A3, HAUS5, HCFC1, SLC4A5, CDKAL1,
ATP4A, POMT2, COL5A3, PDE9A, HPCAL4, PIEZO2, TNNI1, IRX4, GINS4, CCDC181, GAST, PDE7B, MDFI, TFR2, MYO1E, LOC441601, WNT7A, BPY2, NXPE4, ACTN3, SPI1, TIE1, TNN, HERC2P3, SEC14L3,
KRT32, BCL11B, GABRG2, ZBTB17, CDX4, ALOX12B, KERA, RBPJL, DCLK2, ZGPAT, CARTPT, GC, PAK3, SLC19A4P, SPRR2B, NBN, STAG3L1, CCHCR1, CXCL3, NYNRIN, SIPA1L1, ZNF696, MYCBP, RPL7, LPO,
LILRB5, GNL3LP1, PHF24, SRRT, ATP2C2, AGER, ADGB, COL4A6, CARD14, ELOA, MYL11, LRRC3, CYB5R2, CDADC1, CCRL2, GNAT1, EGOT, TBC1D29P, FGF21, FAM182B, TRPM2, NOS3, MTF1, CORT, CD22,
SIRT4, RCN3, NCAPH2, RBMX2, SULT2B1, COPG2IT1, CYP11B2, PGK2, CD34, SLC12A2, CRP, KRT24, AOX1, ZNF345, ACE2, NOP53, ARK2N, KCNK5, FAM66D, CRCT1, EDNRA, PNLIPRP1, KCNE2, BAAT, PLAG1,
TPI1, SF3A3, TRIOBP, RASA4, MEF2C, GAB1, ELOA2, ASIP, DAZL, EPN3, PON1, H2AP, MYO16, SYT12, FLJ13224, KRT17, HERC3, H1-6, UBE2L3, NUP214, STMN4, PRKG2, SRSF4, GZMB, EFCAB11,
NKX2-1, FPR2, BCCIP, GNG5, EYA2, SLC13A2, SLC25A10, KRI1, IL6R, PDLIM4, TRBC2, SLC22A6, MAP7D3, CXXC1, KCNN3, ZNF208, H4C13, RUNX1-IT1, FMO3, COL15A1, PRKACG, CLEC4A, LRIT1, PCDH9, ALG12,
AKR1C4, ADAMTSL2, PTGES, GALR1, UQCRC2, DRD4, AMN, ICAM4, BMP3, WBP11, EPPIN, ZBP1, STK4, JMJD7, GABRE, CMAHP, DDX54, TNFRSF8, ADAM20, MPPED2, MLEC, SNCG, CYP2C9, HTATSF1, RPSA,
SRPX2, COQ3, AZU1, UTS2, EIF3D, SEMA6D, KIAA0319, ABI3BP, APOA4, H2AC16, ARID1A, PCK1, RUNX2, SIM1, ESRRA, HK2, INSR, ALPP, CCL19, IFI44L, SRRD, FOXL1, CENPO, DKK4, DDX4,
SH3PXD2A, ADAMTS8, MYH15, GREM1, CBLC, EPS8L3, FGF7, ATP8B3, SHISAL1, RPL31, SULT1E1, KCNB2, SLC18A2, WFDC8, ERG, GPSM3, NF2, CDC50B, PLEK, DYM, TMEM156, CAPN6, MYF5, TMPRSS4, BAALC,
EAF2, PTGER2, SFPQ, GTPBP1, JPH2, SNAI1, IFNA8, PDYN, PRRG4, ABCD2, SMAD6, IGHA1, GCN1, RARRES1, INS, RBL1, KHDRBS2, LRAT, EPCIP, CFTR, SEC31B, GRAMD1C, CCDC9, SSX5, WIF1,
RUFY2, MLNR, PON3, FABP1, FKBP5, ACSM3, GABRR2, BCL2A1, PPEF2, FAM163A, CP, ENOX2, ICAM2, CRX, ADGRE2, TGFB3, SND1-IT1, IGLV1-40, SCT, SIRPG, DMC1, TSPYL5, PTCRA, SNRPD2, TBC1D22B,
RADX, TNNI3K, INSRR, PCLAF, VAX2, TYMP, FOXE1, STMN1, GOLGA6A, NEURL1, SORBS1, PLEKHA4, TACR1, HYAL1, ORM1, ITGA2B, CORIN, NR2E3, AFDN-DT, CDKN2B, TUBB1, CYP2A7P1, TAT, TP53TG5, HCRTR1,
SLC15A1, RNASE4, TBC1D8B, INSM1, TULP1, CHIT1, TEX15, FBXO46, PDK1, BTBD18, SRSF9, LTB, FGF17, CER1, SERHL2, CACNA1G, RPL36AL, C14orf93, ALDOAP2, FMO5, GIPR, MINAR1, MAP7, FRK, TRIP11,
ESM1, LAD1, HPR, LBX1, PDPN, NEFH, WDR76, ZNF671, ACTC1, C1orf116, ITGA1, RAB11FIP3, LOC202181, SLC3A1, APOA2, CLEC1A, ENPEP, ABCA5, PIWIL1, CDH9, FAM182A, WSCD1, RBM6, GUCY1B2, NEUROD1,
VRK2, MOG, RHOH, GRIP1, DNAH3, RAB33A, TNFSF14, TAPT1, LTB4R2, TPPP, HCG4, SLC7A6, XCL1, LOC284244, ATG10, ENOX1, SMR3A, KLF1, EVPL, VNN2, DRD3, TESK2, OR2W1, ACOX2, OXCT2,
IL1RN, IFNA2, IFNA5, PSORS1C1, ALOX12P2, AMELX, CST2, ARSF, ERC2-IT1, MGP, MMP28, VIL1, TRPV4, GRAP, CREB5, GJA8, RNF17, MYO7A, CCDC198, DHRS1, RRAD, ADAM28, GSDMB, NOP14-AS1, CD68,
RBM19, HAND1, SLC2A2, HNF4G, ST6GALNAC5, MPL, ANO2, CRYGB, GKN1, PGR, TAF7L, ANPEP, LRRC37A3, SLC22A1, PTEN, AKAP4, EXOSC1, HBBP1, GABRB2, PCSK1, PITPNB, ZNF385D, AVIL, SLC49A3, PPP1R16B,
GPR45, INHBB, TGM1, ITGB8, GCKR, HLA-DRB6, H4C7, SLC1A6, TAF6L, PDLIM3, FBXL8, OXA1L, IGSF9B, MUC13, LAT2, POU2F2, PRSS12, PRDM16, GSG1, SF3A1, TTF1, GRIA3, PPP2R2D, RPL7A, GSTCD,
ZPR1P1, NOD2, TLR2, HOXC8, ALPL, HTR5A, PREX2, IRAK3, TDRD1, CUX2, SMA4, DUSP26, CNGB3, MRE11, PLEKHA8P1, PMS2P4, NIPAL3, ALX1, TRMT9B, CCR6, KRTAP1-1, PRB3, FMO1, TRPV1, SNRNP70,
HUNK, BRINP2, HAND2, SYN1, SOX17, CGREF1, ANGPT1, ANGPT2, PRKDC, APOBEC3A, STRA13, CCDC186, GRAP2, ACSL5, PAGE4, CCDC70, ADARB2, DSC2, ADAMTS3, PAX6, RPS12, PELI2, RPS17, ELF5, STYK1,
IGH, COL9A2, PPP1R3A, STX11, SRY, ERC2, PEX14, GLCE, MTMR10, PRRG3, AFP, P2RY1, LPA, ADIPOR2, RUVBL2, SPAG11B, ZNF225, AKAP6, ALDH3B2, IL36A, PAEP, TSPAN12, FRMPD1, SLC17A4, CCNT1,
SLC12A4, LAG3, IL17B, IGSF1, SLC12A1, SOX15, FKBP6, GZMA, RAD21, GTSE1, NAG18, FGF18, RORB, PLA2G2E, NSG2, NPR1, RPL27A, TCAP, ACADS, TMC5, UQCR10, KIF25-AS1, GLRX5, CHST12, TM4SF20,
LOC441204, ANGPTL4, TJP3, CA3, TACR2, ZP2, AADAC, DLG4, GP6, NR0B2, PLXNC1, NELL2, CXCL5, LCAT, ALDH3A1, BNC1, THRAP3, PRKAA2, PLEK2, NDUFA9, CCL7, IL37, EVA1B, PCDHA10, SIT1,
CCDC40, ACTL8, MYH4, NEK9, GRK4, SSX7, AVP, CENPS, MAGEB4, ADAM5, TRBV10-2, CHRNA1, PAX4, S100B, PNMA8A, REG3A, LOC100129648, ALOX5, HOXA6, OR3A1, PTHLH, SLC14A1, TECTA, IL2RA, CDH10,
POLR1E, TCEAL2, EIF3E, TRPC4, GPR135, NCAPD2, CD226, PPBPP2, SLC6A6, PRR11, CYTIP, C1orf105, SLC7A9, PLAAT2, IL25, TRDV3, LMO3, CCDC68, DNAJB5, IQGAP2, NEIL1, SNU13, ANKRD36BP2, CRELD2, KLKB1,
TP53AIP1, MAGOH2P, STMN3, NEFM, VILL, CFAP43, OTULINL, PARP2, HPRT1, NIN, PRELP, SPOCK3, ZNF423, LOC220077, GARNL3, SNAP91, CHD1L, CDC42, VCAM1, EIF3B, GPR171, RER1, RPL22, ANKRD2, CAMK2A,
CRTAM, MCF2L, TMEM131L, CACNA1D, VPS50, NTRK2, RAG1, KLK15, UTP14A, NLRP3, HAL, TSHR, KRT35, OR2B2, PABPC1, ADAMDEC1, NCF1C, GABRA3, IL7, PIK3C2G, SNORA21, SLC6A16, PRDX2, LTBP4, EXOC6B,
ATAD3A, LRRC14, ADIPOQ, FOXE3, PPAN, GNAO1, P2RY13, VEZT, MRPL20, IL20RA, MAF, PROX1, CDH18, BAIAP2L2, SKI, CSRP3, AGBL2, RPL34, TACSTD2, CHST11, WSCD2, AFDN, DNAJC8, CDX2, HOXA7,
GABRA1, FBLN2, UCP3, LYVE1, UBQLN4, ST8SIA2, DDN, MRPL52, OR11A1, KCNA10, TSPAN8, CCDC102B, P2RY2, CYBB, ALPK3, POU4F2, SPAG8, GDAP1L1, SSTR3, CACNA1C, HOXB1, DRD1, ATRNL1, ZNF609, PLAC4,
AP1B1, SEMA3D, NTRK1, ZNF175, CEACAM1, LOC100127972, LRP4, LILRB2, WNT10B, PREP, PTENP1, LGSN, AIM2, CEACAM6, CRISP2, HGF, COX7A1, DIO1, DOK3, COMP, FLJ11710, VWA7, ADM2, SRRM1, KIAA1549L,
LYZ, ZNF132, F2RL3, SIX3, ATP6V0A4, OR1A1, MAP3K19, IFNW1, LAX1, PAFAH1B2, MYT1, OXT, PPY2P, MORC1, FOXO4, SIVA1, GNL3, PSMC3IP, ASTN1, SCARF1, DNAH7, ZNF675, GABRQ, GCG, SASH3,
MECR, CDR1, CD209, FGFBP1, RALGPS2, MAPK1IP1L, KIR2DL1, TYROBP, DIS3, SLC25A42, EIF3L, ETNPPL, POU4F3, SCG3, ABO, ZNF711, NKAIN1, COL4A4, PTTG2, ICOS, TUBA8, DUX1, DDC, MELTF, SMPX,
PILRA, PZP, NEUROG3, LAMP5, NEDD8, DCAF1, AGO4, BPI, GABRB3, CEP104, WFDC1, CRYBB2P1, CD52, SERPINA3, KIFC1, TAS2R8, GAS7, NAT8, GNB1L, HTR4, LINC00597, TEX13A, BTC, TEX11, PLK4,
UPK2, ATP2A1, IL26, SFRP5, DLG2, CDH20, USH2A, DDX25, SIGLEC8, STXBP6, TXLNG, GPX7, TRAC, SDHAP1, ZNF212, NLRP2, CCR3, BTK, PHACTR1, SCN3B, CLDN7, CCL4, PACC1, RIPOR2, COL13A1,
RPL14, GJB3, SERPINA1, ST8SIA4, ACIN1, MGMT, LRRTM2, POM121L2, COLQ, LOC1720, PRICKLE3, PCDH8, TBX6, ABCA6, LILRP2, IGF1, CXCR2, CPS1-IT1, PTPN22, KCNH6, SND1, CT62, TENT5C, CHRNA10, DMP1,
TMEM164, ADAMTS5, BRME1, IGKV4-1, NOX1, SYNE3, OGN, SDK2, LILRA2, DCAKD, RIN1, PTGS2, PKD1L1-AS1, TONSL, SLC6A1, DPYS, TTTY2, KCND2, NELL1, ANP32A, PGAM2, TTC22, HIPK2, TAPBPL, SSX1,
FAM234B, GFI1, CNTNAP2, IGHMBP2, SPINT3, NRIP2, SELENBP1, CDY1, PDE6H, TNFAIP6, FGR, IL18RAP, CH25H, RBM17, HLA-DQA1, ROR2, SERPINA10, ELAVL3, CFHR5, FCER2, SIGIRR, HEXA-AS1, EDDM3A, CXCL13, LARGE1,
RNF32, MOBP, IL18R1, TNNC2, CCDC85B, OSBPL7, TMC7, GPR39, FLJ21369, ZNF257, SLIT1, SEC14L4, DKKL1, CDKL2, KLK3, DNTT, C5AR1, MAPK4, MBL2, STAT4, EREG, HK3, DPH2, TNP1, SYCE1L,
APOL2, TLE3, CLEC7A, CXCL12, HNF1A, NPEPL1, H2BC13, GMPPB, OR1D2, FUT5, BCO1, PCSK7, ANKH, SDHB, ADRA1D, SLC17A9, BST1, IFNA17, IGFBP1, NFKBIA, TNPO3, DGKI, HDC, FCF1, EPHA3,
THG1L, S1PR1, POLR2F, OPRPN, SCAND2P, SLC9A7, XRCC2, TTTY14, KCNK3, TRPC5, CAPZA1, RPL23AP53, MTF2, MARCHF1, MAGEC1, CXCL6, SPO11, TNP2, SIGLEC6, ACTL7B, MC1R, CSF3R, ASGR1, PACS1, DNM3,
MORN1, COL2A1, CST8, HAVCR1, FANCI, DSG3, LRP6, FAM131A, SPICE1, SLC2A5, COA1, SLC7A4, ANGPT4, RXFP3, TMOD2, NUP54, MAG, GLRA3, CEBPE, SHANK1, PRRC1, VHL, CRISP3, ADGRD2, DLGAP1,
BTG4, ZNF467, GPR143, DAXX, KLRD1, MTAP, HMGB1, KDM4D, ANP32CP, TRNAU1AP, MYRF, NTN3, BLK, FSCN3, CNGB1, TUBA3C, RPGR, FLJ20712, OR10J1, IGF2-AS, CATSPERB, MTOR, HCK, IL18BP, ADAM3A,
SUMO4, RORA, KRT19P2, PFKFB4, OGFRL1, MEOX2, POU1F1, NDUFB8, ABCA12, MT1M, DNAH9, EMILIN1, PLLP, DLEC1, GVINP1, MYH13, FGF8, VAMP1, SOX14, C2, OLFML1, ST14, SLC5A12, TNFSF13, FGG
